Gene set: lipid modification
Species: Homo sapiens
Database: Harmonizome dataset GO Biological Process Annotations 2015
Description: The covalent alteration of one or more fatty acids in a lipid, resulting in a change in the properties of the lipid. (Gene Ontology, GO_0030258)
Link: http://amigo.geneontology.org/amigo/term/GO:0030258
Set type: biological process

Genes (131):
- A3GALT2 (alpha 1,3-galactosyltransferase 2)
- ABCD1 (ATP binding cassette subfamily D member 1)
- ABCD2 (ATP binding cassette subfamily D member 2)
- ABCD3 (ATP binding cassette subfamily D member 3)
- ACAA1 (acetyl-CoA acyltransferase 1)
- ACAD11 (acyl-CoA dehydrogenase family member 11)
- ACADL (acyl-CoA dehydrogenase long chain)
- ACADM (acyl-CoA dehydrogenase medium chain)
- ACADS (acyl-CoA dehydrogenase short chain)
- ACADVL (acyl-CoA dehydrogenase very long chain)
- ACOT8 (acyl-CoA thioesterase 8)
- ACOX1 (acyl-CoA oxidase 1)
- ACOX2 (acyl-CoA oxidase 2)
- ACOX3 (acyl-CoA oxidase 3, pristanoyl)
- ACOXL (acyl-CoA oxidase like)
- ACSM1 (acyl-CoA synthetase medium chain family member 1)
- ADH7 (alcohol dehydrogenase 7 (class IV), mu or sigma polypeptide)
- ADIPOQ (adiponectin, C1Q and collagen domain containing)
- ADIPOR1 (adiponectin receptor 1)
- ADIPOR2 (adiponectin receptor 2)
- AGK (acylglycerol kinase)
- ALG13 (ALG13 UDP-N-acetylglucosaminyltransferase subunit)
- ALOX12 (arachidonate 12-lipoxygenase, 12S type)
- AMACR (alpha-methylacyl-CoA racemase)
- B4GALNT1 (beta-1,4-N-acetyl-galactosaminyltransferase 1)
- B4GALNT2 (beta-1,4-N-acetyl-galactosaminyltransferase 2 (SID blood group))
- BDH2 (3-hydroxybutyrate dehydrogenase 2)
- BPNT1 (3'(2'), 5'-bisphosphate nucleotidase 1)
- BPNT2 (3'(2'), 5'-bisphosphate nucleotidase 2)
- CERK (ceramide kinase)
- CPT1A (carnitine palmitoyltransferase 1A)
- CPT1B (carnitine palmitoyltransferase 1B)
- CPT1C (carnitine palmitoyltransferase 1C)
- CPT2 (carnitine palmitoyltransferase 2)
- CRAT (carnitine O-acetyltransferase)
- CROT (carnitine O-octanoyltransferase)
- CYP4V2 (cytochrome P450 family 4 subfamily V member 2)
- DECR1 (2,4-dienoyl-CoA reductase 1)
- ECH1 (enoyl-CoA hydratase 1)
- ECHS1 (enoyl-CoA hydratase, short chain 1)
- ECI1 (enoyl-CoA delta isomerase 1)
- EHHADH (enoyl-CoA hydratase and 3-hydroxyacyl CoA dehydrogenase)
- EPHX2 (epoxide hydrolase 2)
- ETFDH (electron transfer flavoprotein dehydrogenase)
- FA2H (fatty acid 2-hydroxylase)
- GCDH (glutaryl-CoA dehydrogenase)
- HACL1 (2-hydroxyacyl-CoA lyase 1)
- HADH (hydroxyacyl-CoA dehydrogenase)
- HADHA (hydroxyacyl-CoA dehydrogenase trifunctional multienzyme complex subunit alpha)
- HADHB (hydroxyacyl-CoA dehydrogenase trifunctional multienzyme complex subunit beta)
- HAO1 (hydroxyacid oxidase 1)
- HAO2 (hydroxyacid oxidase 2)
- HSD17B4 (hydroxysteroid 17-beta dehydrogenase 4)
- IMPA1 (inositol monophosphatase 1)
- IMPA2 (inositol monophosphatase 2)
- INPP1 (inositol polyphosphate-1-phosphatase)
- INPP5A (inositol polyphosphate-5-phosphatase A)
- INPP5B (inositol polyphosphate-5-phosphatase B)
- INPP5D (inositol polyphosphate-5-phosphatase D)
- INPP5E (inositol polyphosphate-5-phosphatase E)
- INPP5J (inositol polyphosphate-5-phosphatase J)
- INPP5K (inositol polyphosphate-5-phosphatase K)
- INPPL1 (inositol polyphosphate phosphatase like 1)
- IP6K1 (inositol hexakisphosphate kinase 1)
- IP6K2 (inositol hexakisphosphate kinase 2)
- LCAT (lecithin-cholesterol acyltransferase)
- LEP (leptin)
- MAPK14 (mitogen-activated protein kinase 14)
- MCEE (methylmalonyl-CoA epimerase)
- MMAA (metabolism of cobalamin associated A)
- MMUT (methylmalonyl-CoA mutase)
- MTM1 (myotubularin 1)
- MTMR1 (myotubularin related protein 1)
- MTMR2 (myotubularin related protein 2)
- MTMR3 (myotubularin related protein 3)
- MTMR7 (myotubularin related protein 7)
- OCRL (OCRL inositol polyphosphate-5-phosphatase)
- PCCA (propionyl-CoA carboxylase subunit alpha)
- PCCB (propionyl-CoA carboxylase subunit beta)
- PEX13 (peroxisomal biogenesis factor 13)
- PEX2 (peroxisomal biogenesis factor 2)
- PEX7 (peroxisomal biogenesis factor 7)
- PHYH (phytanoyl-CoA 2-hydroxylase)
- PI4K2A (phosphatidylinositol 4-kinase type 2 alpha)
- PI4K2B (phosphatidylinositol 4-kinase type 2 beta)
- PI4KA (phosphatidylinositol 4-kinase alpha)
- PI4KB (phosphatidylinositol 4-kinase beta)
- PIK3C2A (phosphatidylinositol-4-phosphate 3-kinase catalytic subunit type 2 alpha)
- PIK3C2B (phosphatidylinositol-4-phosphate 3-kinase catalytic subunit type 2 beta)
- PIK3C2G (phosphatidylinositol-4-phosphate 3-kinase catalytic subunit type 2 gamma)
- PIK3C3 (phosphatidylinositol 3-kinase catalytic subunit type 3)
- PIK3CA (phosphatidylinositol-4,5-bisphosphate 3-kinase catalytic subunit alpha)
- PIK3CB (phosphatidylinositol-4,5-bisphosphate 3-kinase catalytic subunit beta)
- PIK3CD (phosphatidylinositol-4,5-bisphosphate 3-kinase catalytic subunit delta)
- PIK3CG (phosphatidylinositol-4,5-bisphosphate 3-kinase catalytic subunit gamma)
- PIK3R1 (phosphoinositide-3-kinase regulatory subunit 1)
- PIK3R2 (phosphoinositide-3-kinase regulatory subunit 2)
- PIK3R3 (phosphoinositide-3-kinase regulatory subunit 3)
- PIK3R6 (phosphoinositide-3-kinase regulatory subunit 6)
- PIKFYVE (phosphoinositide kinase, FYVE-type zinc finger containing)
- PIP4K2A (phosphatidylinositol-5-phosphate 4-kinase type 2 alpha)
- PIP4K2B (phosphatidylinositol-5-phosphate 4-kinase type 2 beta)
- PIP4K2C (phosphatidylinositol-5-phosphate 4-kinase type 2 gamma)
- PIP5K1A (phosphatidylinositol-4-phosphate 5-kinase type 1 alpha)
- PIP5K1B (phosphatidylinositol-4-phosphate 5-kinase type 1 beta)
- PIP5K1C (phosphatidylinositol-4-phosphate 5-kinase type 1 gamma)
- PIP5KL1 (phosphatidylinositol-4-phosphate 5-kinase like 1)
- PLA2G7 (phospholipase A2 group VII)
- PLPP1 (phospholipid phosphatase 1)
- PLPP4 (phospholipid phosphatase 4)
- PLPP5 (phospholipid phosphatase 5)
- PLPPR4 (phospholipid phosphatase related 4)
- POR (cytochrome p450 oxidoreductase)
- PPARD (peroxisome proliferator activated receptor delta)
- PPARG (peroxisome proliferator activated receptor gamma)
- PPARGC1A (PPARG coactivator 1 alpha)
- PRKAA1 (protein kinase AMP-activated catalytic subunit alpha 1)
- PTEN (phosphatase and tensin homolog)
- SACM1L (SAC1 like phosphatidylinositide phosphatase)
- SCP2 (sterol carrier protein 2)
- SESN2 (sestrin 2)
- SLC25A17 (solute carrier family 25 member 17)
- SLC27A2 (solute carrier family 27 member 2)
- SLC35C1 (solute carrier family 35 member C1)
- SMG1 (SMG1 nonsense mediated mRNA decay associated PI3K related kinase)
- SOAT1 (sterol O-acyltransferase 1)
- SOAT2 (sterol O-acyltransferase 2)
- SPHK1 (sphingosine kinase 1)
- SPHK2 (sphingosine kinase 2)
- SYNJ1 (synaptojanin 1)
- SYNJ2 (synaptojanin 2)
